Gene set: DDX25
Species: Homo sapiens
Database: Harmonizome dataset Pathway Commons Protein-Protein Interactions
Description: DEAD (Asp-Glu-Ala-Asp) box helicase 25. DEAD box proteins, characterized by the conserved motif Asp-Glu-Ala-Asp (DEAD), are putative RNA helicases. They are implicated in a number of cellular processes involving alteration of RNA secondary structure, such as translation initiation, nuclear and mitochondrial splicing, and ribosome and spliceosome assembly. Based on their distribution patterns, some members of the DEAD box protein family are believed to be involved in embryogenesis, spermatogenesis, and cellular growth and division. This gene encodes a member of this family. The encoded protein is a gonadotropin-regulated and developmentally expressed testicular RNA helicase. It may serve to maintain testicular functions related to steroidogenesis and spermatogenesis. [provided by RefSeq, Jul 2008] (NCBI Entrez Gene Database, 29118)
Link: http://www.ncbi.nlm.nih.gov/gene/29118
Set type: interacting protein
Association: protein-protein associations from low-throughput or high-throughput protein-protein interaction data
Measurement: association by data aggregation

Genes (9):
ANXA5, KRT32, TGM1, OSBP2, HMGCS1, ACTG1, PC, TNFRSF21, HNF4A
